Set: LUNG FUNCTION (FEV1/FVC)
Species: Homo sapiens
Database: Enrichr library GWAS Catalog 2025
Set type: genes mapped to variants associated with a trait
Resource: https://www.ebi.ac.uk/gwas

Genes (161):
AAGAB ABHD12 ABLIM3 ADAM19 ADGRB3 ADGRG6 ADRB2 AEBP2 AFAP1 AGER AP1S2 ARHGEF17 ARMC2 ASB1 ASTN2 ATP2A3 BCAS3 BCHE BMF BMP4 BTC C1GALT1 CACNA2D3 CADPS CAMK2G
CCDC38 CDC123 CDC7 CDH5 CFDP1 CHRM3 CHRNA3 CIB4 CISD3 CNTNAP2 COPS2 CPT1C CYFIP2 DCAF8 DCBLD2 DDHD1 DEFB136 DENND2D DOCK9 DSP EEFSEC EFCAB5 EFEMP1 ELAVL2 EMP2
FAF1 FAM13A FAM168A FAM227B FBXO38 FGD6 FGF18 FRAS1 FTO GALNT12 GATA6 GLIS2 GLIS3 GRPR GSTCD HAUS4 HDC HHIP HLA-DQB1 HPCAL1 HTR4 HTRA1 IFT54 IGFBP5 IL33R
ITGA1 ITGAV JCAD JMJD1C KCNE2 KCNJ3 KCNQ5 KCNS3 KLHL22 KRTCAP2 LMOD1 LOX LRMDA LRP1 LRRC23 LST1 LTBP4 LY86 LYPLAL1 MECOM MED15 MET MFAP2 MGA MICAL3
MMP15 MN1 MTCL1 MTHFSD MYO16 NCR3 NEXN NOL4L NPNT NR4A2 NT5C1B-RDH14 PARD3 PHF13 PID1 PPP1R3B PRSS23 PSMB3 PTCH1 RAB5B RARB RASGEF1C RASSF3 RBMS3 REC114 RPAP1
RPUSD4 RRM2 RUNX2 SACK1H SCARF2 SFTPD SH3GL3 SLC14A2 SLC1A2 SLMAP SMURF2 SNRPF SPATA9 SPATS2L SSH2 SVIL TBX5 TEKT5 TET2 TFAP4 TGFB2 TGFBR3 THSD4 TMEM38B TNS1
TSEN54 TSHZ3 USP3 VAPA VTA1 WNT5A ZKSCAN1 ZKSCAN3 ZNF165 ZNF184 ZNF462
